Compounds and their targets, Probes & Drugs
Organism: Homo sapiens

ZNF207-IN-1: ZNF207 (biochemical pActivity 7.17)
PD243825: ZWF1 (biochemical pActivity 4.25)
